Organism: Homo sapiens
Source: GenCC gene-disease validity submissions

Genes (1):
- CAMK2B (calcium/calmodulin dependent protein kinase II beta): strong (autosomal dominant, Labcorp Genetics (formerly Invitae)) PMID:29100089 PMID:29560374; strong (autosomal dominant, G2P) PMID:29100089 PMID:29560374

Disease: intellectual developmental disorder, autosomal dominant 54
Identifier: MONDO:0030920
